Factor: FOSL1 (FOS like 1, AP-1 transcription factor subunit)
Organism: Homo sapiens
Source: GTRD 20.06 (part 2 of 3)
Method: at least one ChIP-seq meta-cluster of the factor in the promoter, -1000 to +100 bp from the transcription start site

Bound genes, continued:
ENSG00000249519, ENSG00000249590, ENSG00000249623, ENSG00000249673, ENSG00000249738, ENSG00000249740, ENSG00000249743, ENSG00000249776, ENSG00000249898, ENSG00000250048, ENSG00000250091, ENSG00000250129, ENSG00000250222, ENSG00000250264, ENSG00000250362, ENSG00000250629, ENSG00000250727, ENSG00000250762, ENSG00000250770, ENSG00000250771, ENSG00000250900, ENSG00000250910, ENSG00000251003, ENSG00000251131, ENSG00000251151,
ENSG00000251161, ENSG00000251670, ENSG00000251802, ENSG00000251999, ENSG00000252284, ENSG00000253120, ENSG00000253125, ENSG00000253173, ENSG00000253186, ENSG00000253227, ENSG00000253234, ENSG00000253242, ENSG00000253320, ENSG00000253330, ENSG00000253394, ENSG00000253395, ENSG00000253455, ENSG00000253552, ENSG00000253553, ENSG00000253582, ENSG00000253603, ENSG00000253669, ENSG00000253695, ENSG00000253702, ENSG00000253711,
ENSG00000253819, ENSG00000253822, ENSG00000253823, ENSG00000253887, ENSG00000253981, ENSG00000253997, ENSG00000254091, ENSG00000254120, ENSG00000254255, ENSG00000254275, ENSG00000254333, ENSG00000254536, ENSG00000254543, ENSG00000254552, ENSG00000254554, ENSG00000254635, ENSG00000254680, ENSG00000254692, ENSG00000254699, ENSG00000254842, ENSG00000254860, ENSG00000254979, ENSG00000255121, ENSG00000255128, ENSG00000255159,
ENSG00000255220, ENSG00000255231, ENSG00000255234, ENSG00000255236, ENSG00000255400, ENSG00000255427, ENSG00000255443, ENSG00000255508, ENSG00000255517, ENSG00000255641, ENSG00000255663, ENSG00000255819, ENSG00000255823, ENSG00000255968, ENSG00000256007, ENSG00000256083, ENSG00000256128, ENSG00000256196, ENSG00000256292, ENSG00000256464, ENSG00000256514, ENSG00000256540, ENSG00000256632, ENSG00000256721, ENSG00000256825,
ENSG00000256861, ENSG00000256950, ENSG00000257062, ENSG00000257065, ENSG00000257221, ENSG00000257345, ENSG00000257379, ENSG00000257433, ENSG00000257488, ENSG00000257497, ENSG00000257531, ENSG00000257649, ENSG00000257725, ENSG00000257818, ENSG00000257839, ENSG00000257896, ENSG00000257924, ENSG00000258017, ENSG00000258082, ENSG00000258101, ENSG00000258179, ENSG00000258186, ENSG00000258285, ENSG00000258404, ENSG00000258503,
ENSG00000258529, ENSG00000258542, ENSG00000258570, ENSG00000258623, ENSG00000258653, ENSG00000258674, ENSG00000258711, ENSG00000258754, ENSG00000258793, ENSG00000258851, ENSG00000258897, ENSG00000258924, ENSG00000258957, ENSG00000258989, ENSG00000258993, ENSG00000258998, ENSG00000258999, ENSG00000259003, ENSG00000259023, ENSG00000259060, ENSG00000259080, ENSG00000259242, ENSG00000259251, ENSG00000259265, ENSG00000259315,
ENSG00000259340, ENSG00000259380, ENSG00000259404, ENSG00000259522, ENSG00000259562, ENSG00000259641, ENSG00000259685, ENSG00000259712, ENSG00000259826, ENSG00000259856, ENSG00000260007, ENSG00000260081, ENSG00000260148, ENSG00000260156, ENSG00000260219, ENSG00000260233, ENSG00000260281, ENSG00000260342, ENSG00000260350, ENSG00000260404, ENSG00000260498, ENSG00000260729, ENSG00000261029, ENSG00000261045, ENSG00000261067,
ENSG00000261227, ENSG00000261348, ENSG00000261575, ENSG00000261635, ENSG00000261691, ENSG00000261759, ENSG00000261832, ENSG00000262001, ENSG00000262660, ENSG00000262879, ENSG00000263096, ENSG00000263212, ENSG00000263293, ENSG00000263307, ENSG00000263370, ENSG00000263682, ENSG00000263809, ENSG00000263873, ENSG00000263884, ENSG00000263934, ENSG00000264057, ENSG00000264668, ENSG00000264845, ENSG00000265342, ENSG00000265428,
ENSG00000265818, ENSG00000266013, ENSG00000266304, ENSG00000266904, ENSG00000266988, ENSG00000267001, ENSG00000267022, ENSG00000267140, ENSG00000267142, ENSG00000267144, ENSG00000267174, ENSG00000267199, ENSG00000267268, ENSG00000267287, ENSG00000267332, ENSG00000267333, ENSG00000267334, ENSG00000267375, ENSG00000267396, ENSG00000267452, ENSG00000267518, ENSG00000267519, ENSG00000267582, ENSG00000267591, ENSG00000267597,
ENSG00000267598, ENSG00000267653, ENSG00000267676, ENSG00000267737, ENSG00000267764, ENSG00000268581, ENSG00000268643, ENSG00000268858, ENSG00000268889, ENSG00000269019, ENSG00000269303, ENSG00000269921, ENSG00000270024, ENSG00000270330, ENSG00000270607, ENSG00000270781, ENSG00000270808, ENSG00000271040, ENSG00000271099, ENSG00000271361, ENSG00000271414, ENSG00000271443, ENSG00000271631, ENSG00000271680, ENSG00000271857,
ENSG00000271980, ENSG00000272057, ENSG00000272086, ENSG00000272146, ENSG00000272192, ENSG00000272269, ENSG00000272410, ENSG00000272438, ENSG00000272524, ENSG00000272617, ENSG00000272645, ENSG00000272677, ENSG00000272734, ENSG00000272762, ENSG00000272853, ENSG00000272865, ENSG00000272894, ENSG00000272916, ENSG00000272980, ENSG00000273015, ENSG00000273049, ENSG00000273155, ENSG00000273184, ENSG00000273217, ENSG00000273257,
ENSG00000273269, ENSG00000273272, ENSG00000273331, ENSG00000273345, ENSG00000273432, ENSG00000273537, ENSG00000273571, ENSG00000273596, ENSG00000273621, ENSG00000273654, ENSG00000273712, ENSG00000273812, ENSG00000274293, ENSG00000274605, ENSG00000274664, ENSG00000274823, ENSG00000274944, ENSG00000275294, ENSG00000275372, ENSG00000275414, ENSG00000276678, ENSG00000276680, ENSG00000277108, ENSG00000277142, ENSG00000277427,
ENSG00000277444, ENSG00000277466, ENSG00000277602, ENSG00000277981, ENSG00000278013, ENSG00000278050, ENSG00000278144, ENSG00000278217, ENSG00000278388, ENSG00000278400, ENSG00000278513, ENSG00000278773, ENSG00000278893, ENSG00000278914, ENSG00000278953, ENSG00000278962, ENSG00000279029, ENSG00000279086, ENSG00000279129, ENSG00000279140, ENSG00000279144, ENSG00000279164, ENSG00000279235, ENSG00000279283, ENSG00000279320,
ENSG00000279322, ENSG00000279362, ENSG00000279368, ENSG00000279407, ENSG00000279431, ENSG00000279450, ENSG00000279489, ENSG00000279491, ENSG00000279524, ENSG00000279539, ENSG00000279565, ENSG00000279584, ENSG00000279591, ENSG00000279683, ENSG00000279758, ENSG00000279799, ENSG00000279901, ENSG00000279925, ENSG00000279962, ENSG00000279992, ENSG00000280042, ENSG00000280050, ENSG00000280122, ENSG00000280129, ENSG00000280132,
ENSG00000280139, ENSG00000280155, ENSG00000280166, ENSG00000280187, ENSG00000280212, ENSG00000280265, ENSG00000280326, ENSG00000280987, ENSG00000281010, ENSG00000281311, ENSG00000281501, ENSG00000282682, ENSG00000283147, ENSG00000283156, ENSG00000283219, ENSG00000283234, ENSG00000283299, ENSG00000283321, ENSG00000283451, ENSG00000283533, ENSG00000283657, ENTPD2, ENTPD6, ENTR1, EOGT,
EOLA2, EOLA2-DT, EP400, EPAS1, EPB41L1, EPB41L2, EPC1, EPC1-AS1, EPC2, EPCAM, EPG5, EPHA2, EPHA3, EPHA4, EPN1, EPN3, EPS15L1, EPS8, EPS8L1, EPS8L2, ERAP1, ERAP2, ERBB2, ERBB3, ERCC1,
ERCC5, ERCC8, ERF, ERI1, ERI3, ERLIN1, ERLN, ERO1A, ERVE-5, ESCO1, ESF1, ESYT1, ESYT3, ETFA, ETFDH, ETS1, ETV4, ETV5, EVA1A-AS, EVA1C, EVI2A, EVI2B, EVI5, EVL, EWSR1,
EXD1, EXD2, EXD3, EXOC2, EXOC3L1, EXOC7, EXOSC2, EXOSC3, EXOSC7, EXOSC8P1, EXT1, EXTL3, EYA1, EYA2-AS1, EYS, EZR, F11R, F13A1, F2R, F2RL1, F3, FAAH, FAAH2, FAAP100, FAAP20,
FABP5P3, FABP5P5, FADS2, FAF1, FAF2, FAH, FAM110B, FAM111B, FAM131A, FAM131B-AS2, FAM133B, FAM13A, FAM149B1, FAM162A, FAM167A, FAM168B, FAM169BP, FAM174C, FAM180A, FAM186A, FAM204A, FAM20C, FAM21EP, FAM222A, FAM227B,
FAM228B, FAM241B, FAM43A, FAM47E, FAM86B3P, FAM86EP, FAM8A1, FAM91A1, FAM9B, FANK1, FANK1-AS1, FAP, FARP2, FARS2-AS2, FARSA, FASN, FASTKD1, FASTKD2, FASTKD5, FAT1, FAXDC2, FBF1, FBH1, FBL, FBLN1,
FBXL13, FBXL17, FBXL2, FBXL20, FBXL4, FBXO22, FBXO27, FBXO3, FBXO31, FBXO33, FBXO34, FBXO34-AS1, FBXO38, FBXO44, FBXO48, FBXO5, FBXO7, FBXW2, FBXW5, FCGR3A, FCHSD2, FCRLA, FCRLB, FCSK, FDX2,
FDXACB1, FEM1A, FER, FER1L4, FERMT1, FERMT2, FERMT3, FETUB, FEZ2, FGD5-AS1, FGD6, FGF1, FGF14, FGF2, FGF20, FGF22, FGF9, FGFR1OP2, FGGY, FHAD1, FHIP1B, FHIP2A, FHL1, FHL1P1, FHL2,
FHL3, FIZ1, FJX1, FKBP10, FKBP14, FKBP1A, FKBP3, FKBP5, FKBP8, FKBP9, FLG-AS1, FLI1, FLII, FLJ46284, FLNB, FLNC, FLVCR1, FLVCR1-DT, FLVCR2, FMC1, FMC1-LUC7L2, FMNL1, FMNL2, FN1, FNBP1,
FNIP1, FNIP2, FNTA, FNTB, FOCAD-AS1, FOSB, FOSL1, FOSL2, FOXA1, FOXC2, FOXJ2, FOXJ3, FOXK2, FOXN3, FOXO1, FOXO3, FOXP2, FOXRED2, FP565171.1, FPR1, FPR2, FRA10AC1, FRAT1, FRG1, FRG1-DT,
FRMD4A, FRMD4B, FRMD5, FRMD6, FRMD8, FRS3, FRY, FSCN1, FSD1, FSIP1, FSTL3, FSTL4, FTH1, FTL, FTLP10, FUBP3, FUCA2, FUNDC2, FXN, FXYD2, FXYD5, FYN, FYRD1, FZD1, GABARAP,
GABARAPL1, GABBR2, GABPB1, GABPB2, GABRB3, GABRE, GAD1, GADD45A, GADD45B, GAK, GAL3ST4, GALE, GALNS, GALNT10, GALNT11, GALNT12, GALNT16, GALNT8, GALNT9, GAPLINC, GAREM1, GARS1, GAS5, GAS7, GASK1B-AS1,
GATA2, GATA6, GATAD2A, GATB, GATD1, GATD1-DT, GAU1, GBA1, GBE1, GBF1, GBP2, GBP3, GCLM, GCNT2, GCNT2P1, GCNT3, GDE1, GDF15, GDF2, GDF5, GDF9, GDPD4, GDPD5, GDPGP1, GEMIN4,
GEMIN6, GEMIN7, GEMIN8, GET4, GFAP, GFER, GFOD2, GFPT2, GFRA3, GGA2, GGN, GGT1, GHET1, GHRLOS, GID4, GIN1, GINS1, GIPR, GIT1, GJA1, GJA9, GJB2, GJC1, GLB1, GLB1L,
GLB1L2, GLG1, GLI2, GLI3, GLIPR1, GLIPR1L1, GLIPR1L2, GLIS1, GLO1, GLOD4, GLRX, GLRX3, GLS, GLUD1, GLUD1P2, GMDS, GMEB1, GMFG, GMNN, GNA15-DT, GNAI1, GNAI2, GNAL, GNAS, GNAZ,
GNB1L, GNB2, GNG11, GNG5, GNL1, GNPDA1, GNPTG, GNS, GOLGA1, GOLGA5, GOLPH3, GON4L, GOPC, GORASP2, GOT2, GPAM, GPAT3, GPATCH8, GPBP1, GPBP1L1, GPCPD1, GPD2, GPHRA, GPHRB, GPI,
GPN1, GPNMB, GPR107, GPR108, GPR137, GPR146, GPR157, GPR160, GPR17, GPR180, GPR183, GPR3, GPR39, GPR4, GPR61, GPR87, GPRASP3, GPRC5A, GPRC5C, GRAMD1A, GRAMD1B, GRAMD2B, GRAMD4, GRAP2, GRB2,
GRB7, GREB1, GRHL2, GRID1-AS2, GRIK1-AS3, GRIK4, GRIN2A, GRIP1, GRM7-AS3, GRSF1, GS1-204I12.4, GSAP, GSDMC, GSE1, GSK3A, GSK3B, GSK3B-DT, GSN, GSN-AS1, GSPT1, GSR, GSTA4, GSTCD, GSTO1, GSTP1,
GTF2B, GTF2H1, GTF2H4, GTF2I, GTF3C1, GTF3C3, GTF3C4, GTPBP2, GTPBP3, GTSF1, GTSF1L, GUCD1, GUCY1B2, GUK1, GUSB, GVQW3, GXYLT2, GYPB, GYPE, GYS1, GZF1, H1-10, H1-4, H2AC12, H2AC16,
H2AC25, H2AC4, H2AC6, H2AC8, H2AZ2, H2AZ2-DT, H2BC12, H2BC15, H2BC16P, H2BC21, H2BC26, H2BC4, H2BC5, H2BC8, H2BC9, H3-3B, H3C10, H3C12, H3P1, H3P43, H4C1, H4C3, H4C5, H4C8, HACD3,
HACD4, HACE1, HAPSTR1, HAS2, HAS2-AS1, HASPIN, HAUS2, HAUS5, HAUS5-DT, HAVCR1, HAX1, HBD, HBP1, HCFC1, HCG11, HCG20, HCG25, HCG27, HDAC1, HDAC5, HDAC7, HDAC9, HDDC2, HDGF, HDLBP,
HECA, HECTD1, HECW1, HELQ, HELZ, HEMGN, HEPH, HERC5, HERPUD1, HES4, HES7, HEXA, HEXA-AS1, HEXB, HEXD, HGD, HGS, HGSNAT, HHAT, HHIP, HIBADH, HIC1, HIF1A, HILPDA, HILPDA-AS1,
HINT3, HIP1R, HIPK1, HIPK1-AS1, HIRA, HISLA, HIST1H3B, HIST1H3C, HIVEP3, HJURP, HJV, HK1, HKDC1, HLA-DMA, HLA-G, HLA-V, HLTF-AS1, HM13, HMBS, HMCN2, HMGA2, HMGB1P50, HMGB1P7, HMGB3P22, HMGCL,
HMGN1P32, HMGN1P33, HMGN4, HMMR, HMOX2, HMX3, HNF4A, HNMT, HNRNPA2B1, HNRNPAB, HNRNPC, HNRNPD, HNRNPDL, HNRNPF, HNRNPH1, HNRNPL, HNRNPR, HNRNPU, HNRNPUL1, HNRNPUL2, HNRNPUL2-BSCL2, HOMER1, HOMER3, HOOK2, HOXC10,
HOXC11, HPCA, HPD, HPRT1, HPS1, HPS4, HPS5, HRAS, HRCT1, HRH1, HS1BP3, HS1BP3-IT1, HSCB, HSD17B11, HSD52, HSF2, HSP90AA1, HSP90AB1, HSPA13, HSPA1B, HSPA5, HSPA6, HSPB3, HSPB6, HSPBAP1,
HSPD1, HSPE1, HSPE1-MOB4, HTD2, HTR1A, HTR1B, HTR5A, HYKK, IAPP, IARS1, IBA57-DT, IBTK, ICAM1, ICAM4, ID1, ID3, ID4, IDH2, IDI2-AS1, IDO1, IDUA, IER2, IER3, IER5, IFFO1,
IFI16, IFI27L1, IFNAR1, IFNGR2, IFRD1, IFRD2, IFT122, IFT20, IFT38, IFT46, IGF1R, IGF2BP2, IGF2BP3, IGF2R, IGFBP6, IGFBP7, IGHV1-67, IGSF21, IGSF9B, IK, IKBKG, IKZF4, IL11, IL11RA, IL13RA1,
IL15, IL15RA, IL17RC, IL18BP, IL18RAP, IL19, IL1B, IL1R1, IL1RAPL1, IL1RN, IL21R, IL2RB, IL31RA, IL4I1, IL6, IL6R, IL6ST, ILF2, ILK, IMMP2L, IMP3, IMPDH2, INAFM1, ING1, ING4,
INHA, INKA2, INO80C, INPP4B, INPP5B, INSIG1, INTS1, INTS10, INTS11, INTS12, INTS13, INTS14, INTS15, INTS2, INTS3, INTS4, INTS5, INTU, IPO4, IPO5, IQCH, IQCH-AS1, IQCN, IQGAP2, IRAG1-AS1,
IRAK1, IRF2, IRF2-DT, IRF2BP2, IRS2, ISG15, ISG20, ISM1, ISOC1, ISOC2, IST1, ITGA5, ITGA9-AS1, ITGAE, ITGAX, ITGB1, ITGB1-DT, ITGB2, ITGB4, ITGB5, ITIH4, ITPKC, ITPR1, ITPR2, ITPRIP,
JAG1, JAK2, JARID2, JARID2-AS1, JAZF1, JMJD1C, JMJD4, JMJD7, JMJD7-PLA2G4B, JMY, JOSD2, JPH2, JRK, JUN, JUNB, JUP, KANK1-AS1, KANSL1, KANSL1-AS1, KANSL3, KANTR, KAT14, KAT5, KAT6A, KAT6B,
KATNBL1, KAZN, KBTBD2, KBTBD4, KBTBD6, KBTBD6-DT, KBTBD7, KBTBD8, KCNAB1, KCNC1, KCNIP4, KCNK1, KCNN4, KCP, KCTD10, KCTD11, KCTD18, KCTD19, KCTD20, KCTD5, KCTD6, KDELR2, KDM1A, KDM2A, KDM3A,
KDM4C, KDM5B, KDM5C, KDM6A, KDM6B, KDM7A, KDM7A-DT, KDSR, KDSR-DT, KEAP1, KHNYN, KIAA0232, KIAA0319L, KIAA1143, KIAA1217, KIAA1328, KIAA1671, KIF15, KIF18B, KIF1B, KIF20B, KIF21A, KIF5B, KIFC3, KIRREL2,
KLC1, KLC4, KLF11, KLF13, KLF16, KLF4, KLF6, KLF7, KLHDC8A, KLHDC8B, KLHDC9, KLHL12, KLHL2, KLHL20, KLHL21, KLHL25P1, KLHL32, KLHL4, KLHL41, KLHL6, KLHL6-AS1, KLK10, KLK2, KLKP1, KLLN,
KLRC2, KLRK1, KMT2A, KMT2C, KMT2E, KNL1, KNTC1, KPNA1, KPNA2, KPNA4, KPNA7, KRABD3, KRI1, KRT15, KRT16, KRT5, KRT7, KRT7-AS, KRT8, KRT80, KRTAP10-4, KRTAP2-3, KRTAP2-4, KRTAP20-4, KRTAP21-3,
KRTAP4-6, KRTAP4-7, KRTAP4-9, KRTCAP3, KSR1, KTN1, KY, KYAT1, KYAT3, L3MBTL1, LACTB2-AS1, LAD1, LAMA1, LAMA2, LAMA3, LAMA4, LAMB1, LAMB3, LAMC1, LAMC2, LAMP1, LAMTOR4, LAMTOR5, LAMTOR5-AS1, LARP1,
LASP1, LBX2, LCN15, LCORL, LCP1, LDAF1, LDB1, LDB2, LDB3, LDHA, LDHB, LDLR, LEKR1, LEMD1, LEMD2, LENEP, LETM1, LETM2, LFNG, LGALS1, LGALS12, LGALSL, LGR5, LHFPL5, LHX6,
LIFR, LIG1, LIG3, LIG4, LIMA1, LIMK1, LIMS1, LIMS2, LINC00052, LINC00184, LINC00460, LINC00466, LINC00477, LINC00484, LINC00486, LINC00501, LINC00513, LINC00520, LINC00547, LINC00601, LINC00607, LINC00616, LINC00639, LINC00706, LINC00707,
LINC00857, LINC00877, LINC00881, LINC00941, LINC00958, LINC00964, LINC00996, LINC01010, LINC01011, LINC01013, LINC01098, LINC01108, LINC01111, LINC01132, LINC01144, LINC01179, LINC01204, LINC01227, LINC01234, LINC01239, LINC01271, LINC01275, LINC01291, LINC01350, LINC01359,
LINC01366, LINC01391, LINC01392, LINC01402, LINC01409, LINC01411, LINC01433, LINC01443, LINC01444, LINC01451, LINC01485, LINC01502, LINC01513, LINC01531, LINC01537, LINC01547, LINC01559, LINC01562, LINC01565, LINC01569, LINC01585, LINC01600, LINC01605, LINC01619, LINC01629,
LINC01635, LINC01728, LINC01732, LINC01767, LINC01776, LINC01778, LINC01781, LINC01812, LINC01823, LINC01895, LINC01910, LINC01914, LINC01931, LINC01944, LINC01960, LINC01962, LINC01970, LINC02015, LINC02018, LINC02026, LINC02028, LINC02029, LINC02047, LINC02052, LINC02093,
LINC02098, LINC02172, LINC02205, LINC02210, LINC02243, LINC02257, LINC02261, LINC02274, LINC02288, LINC02404, LINC02410, LINC02499, LINC02518, LINC02532, LINC02541, LINC02542, LINC02547, LINC02577, LINC02579, LINC02608, LINC02614, LINC02615, LINC02709, LINC02733, LINC02739,
LINC02742, LINC02772, LINC02798, LINC02815, LINC02831, LINC02843, LINC02846, LINC02863, LINC02868, LINC02870, LINC02873, LINC02882, LINC02901, LINC02985, LINC03011, LINC03033, LINC03100, LINC03140, LINC03143, LINC03146, LINC03235, LINGO1-AS1, LIPH, LIPT1, LLGL2,
LMAN1L, LMBR1L, LMLN, LMNA, LMNB1, LMNTD1, LMTK1, LNC-LBCS, LNCATV, LNPEP, LNPK, LNX1, LNX2, LOC100128993, LOC100129589, LOC100130801, LOC100287148, LOC100288416, LOC100419318, LOC100420385, LOC100420647, LOC100421259, LOC100421400, LOC100996660, LOC101926907,
LOC101927018, LOC101927410, LOC101927413, LOC101927557, LOC101927588, LOC101927609, LOC101927661, LOC101927702, LOC101927793, LOC101928053, LOC101928093, LOC101928782, LOC101928893, LOC101928894, LOC101928924, LOC101928994, LOC101929106, LOC101929269, LOC101929460, LOC101929470, LOC101929494, LOC101929566, LOC102467226, LOC102546299, LOC102723324,
LOC102723701, LOC102723834, LOC102724624, LOC105369187, LOC105369306, LOC105369558, LOC105369908, LOC105369911, LOC105370047, LOC105370764, LOC105370777, LOC105370792, LOC105371773, LOC105371856, LOC105371956, LOC105372143, LOC105372187, LOC105372430, LOC105372705, LOC105372988, LOC105373418, LOC105373496, LOC105373888, LOC105374171, LOC105374780,
LOC105375635, LOC105375743, LOC105378305, LOC105378933, LOC105379327, LOC107984195, LOC107984948, LOC107985532, LOC112268136, LOC124900179, LOC124900193, LOC124900212, LOC124900228, LOC124900267, LOC124900268, LOC124900275, LOC124900414, LOC124900476, LOC124900632, LOC124900637, LOC124901165, LOC124901409, LOC124901449, LOC124901990, LOC124902108,
LOC124902629, LOC124903418, LOC124903420, LOC124903422, LOC124903523, LOC124903670, LOC124903956, LOC124904546, LOC124904669, LOC124904686, LOC124904890, LOC124905013, LOC124905119, LOC124905134, LOC124905173, LOC124906348, LOC124907880, LOC127814295, LOC284788, LOC388282, LOC389602, LOC390332, LOC613206, LOC646012, LOC730338,
LONP1, LONRF1, LONRF3, LOXL1, LOXL1-AS1, LOXL2, LPAR6, LPIN1, LPP, LPXN, LRBA, LRIG1, LRP1, LRP11-AS1, LRP12, LRP5, LRP5L, LRP6, LRR1, LRRC15, LRRC2-AS1, LRRC28, LRRC32, LRRC36, LRRC37A11P,
LRRC37A3, LRRC43, LRRC49, LRRC57, LRRC59, LRRC7, LRRC8A, LRRC8E, LRRFIP2, LRSAM1, LSM10, LSM14A, LSM5, LSM7, LSP1, LSR, LTA4H, LTAP1, LTBP1, LTBP2, LTBP3, LTBP4, LTN1, LUC7L2, LUCAT1,
LURAP1L-AS1, LUZP4P1, LY6K, LY96, LYN, LYPD1, LYPD5, LYPLA2, LYSMD1, LYSMD3, LYST, LZTFL1, LZTR1, LZTS2, MAB21L3, MAB21L4, MACC1, MACF1, MACROD1, MAD1L1, MAD2L2, MADD, MAFB, MAFF, MAFG,
MAFK, MAGEB2, MAGI1, MAGIX, MAGOHB, MAL2, MAL2-AS1, MALAT1, MALRD1, MALSU1, MAML2, MAMLD1, MAN1A2, MAN1B1, MAN1B1-DT, MAN2A2, MAN2C1, MANCR, MANSC1, MAP1B, MAP1LC3B, MAP2K2, MAP2K3, MAP2K6, MAP3K1,
MAP3K13, MAP3K20, MAP3K4, MAP3K7, MAP3K7CL, MAP4, MAP4K3-DT, MAP7D1, MAP7D2, MAP7D3, MAPK10, MAPK13, MAPK14, MAPK3, MAPK6, MAPK6-DT, MAPK8IP3, MAPKAP1, MAPKAPK5, MAPKAPK5-AS1, MAPRE1, MARCHF10, MARCHF2, MARCHF3, MARCHF4,
MARCHF8, MARCOL, MARK1, MARK4, MASCRNA, MAST1, MAST2, MATCAP2, MATK, MATN1-AS1, MAU2, MAZ, MBD2, MBD6, MBLAC1, MBOAT7, MBP, MBTPS2, MCAM, MCC, MCCC2, MCF2L, MCF2L2, MCFD2, MCL1,
MCM4, MCM8-AS1, MCOLN1, MCRIP2, MCTP1, MCTS1, MCTS2, MCU, MCUB, MDC1, MDFI, MDH1B, MDK, MDM2, MDM4, ME1, ME2, MEAK7, MECP2, MED14, MED15, MED17, MED18, MED20, MED22,
MED23, MED24, MED28, MEF2A, MEF2C, MEF2C-AS1, MEGF6, MEGF8, MEIS3, MELTF, MEMO1, MEN1, MEPCE, MESD, MET, Metazoa_SRP, METRNL, METTL13, METTL17, METTL25, METTL26, METTL3, METTL4, MEX3B, MFAP2,
MFHAS1, MFN2, MFSD1, MFSD11, MFSD12, MGAT5B, MGC27382, MGLL, MGP, MGRN1, MGST1, MGST3, MICA, MICAL2, MICALL1, MICALL2, MIDEAS, MIDN, MIEF2, MIF4GD, MIF4GD-DT, MIGA1, MIGA2, MILIP, MILR1,
MIMS2, MINDY1, MIPEP, MIR100HG, MIR1183, MIR1207, MIR1208, MIR1245B, MIR1250, MIR1255A, MIR1293, MIR1302-3, MIR130AHG, MIR142HG, MIR1538, MIR154, MIR155HG, MIR193A, MIR193BHG, MIR194-1, MIR22HG, MIR23A, MIR27A, MIR301B, MIR30B,
MIR3122, MIR3143, MIR3153, MIR3165, MIR3190, MIR34AHG, MIR3611, MIR3622B, MIR3646, MIR3678, MIR3681HG, MIR3926-2, MIR3929, MIR3945HG, MIR3973, MIR4252, MIR4276, MIR4295, MIR4425, MIR4434, MIR4435-1, MIR4435-2, MIR4435-2HG, MIR4439, MIR4440,
MIR4449, MIR4458HG, MIR4503, MIR4512, MIR4515, MIR4634, MIR4676, MIR4690, MIR4692, MIR4710, MIR4727, MIR4729, MIR4733, MIR4799, MIR4999, MIR5087, MIR5188, MIR5197, MIR548AL, MIR548H3, MIR548M, MIR549A, MIR550B1, MIR5700, MIR583,
MIR584, MIR587, MIR6090, MIR618, MIR638, MIR6728, MIR6731, MIR6737, MIR6782, MIR6821, MIR6853, MIR6860, MIR7155, MIR760, MIR7849, MIR7973-1, MIR7974, MIR7976, MIR933, MIR942, MIR99AHG, MIRLET7A2, MIS18BP1, MITD1, MITF,
MIX23, MKLN1, MKNK2, MKRN2, MKS1, MLEC, MLLT1, MLXIP, MMACHC, MME, MMP1, MMP10, MMP11, MMP16, MMP19, MMP9, MMUT, MNT, MNX1, MOB3A, MOB3C, MON2, MORC4, MPDU1-AS1, MPG,
MPHOSPH6, MPHOSPH9, MPLKIP, MPND, MPP3, MPP4, MPPE1, MPRIP, MPZ, MRM3, MROH8, MRPL1, MRPL12, MRPL2, MRPL20-AS1, MRPL30, MRPL34, MRPL38, MRPL39, MRPL40, MRPL44, MRPL46, MRPL54, MRPL57, MRPS15,
MRPS16, MRPS18A, MRPS18C, MRPS24, MRPS27, MRPS31, MRPS31P5, MRPS9-AS1, MRTFA, MRTO4, MS4A3, MSANTD2, MSANTD3, MSANTD4, MSH5, MSL2, MSMO1, MSMP, MSRB1, MST1L, MSTO1, MT2A, MTA3, MTCH1, MTCH2,
MTCH2P2, MTCL2, MTF2, MTG1, MTG2, MTHFD1L, MTHFD2L, MTHFR, MTIF2, MTIF3, MTMR12, MTMR2, MTMR4, MTMR7, MTMR9LP, MTND2P33, MTOR, MTR, MTRES1, MTRFR, MTTP, MTURN, MTUS1, MUC12-AS1, MVB12B,
MVK, MXD1, MXI1, MXRA7, MYADM, MYBL1, MYBPHL, MYC, MYDGF, MYEF2, MYEOV, MYG1, MYH9, MYL4, MYL6, MYL6B, MYL6B-AS1, MYLIP, MYNN, MYO10, MYO15A, MYO15B, MYO18B, MYO19, MYO1B,
MYO1C, MYO3B-AS1, MYO5B, MYO6, MYOF, MYOM3, MYPN, MYRIP, N4BP3, NAA15, NAA16, NAA20, NAA60, NAALADL2, NAB2, NABP1, NADK, NAE1, NAF1, NAGPA, NAGS, NAIF1, NALCN-AS1, NAMPT, NAMPT-AS1,
NANOS3, NAP1L1, NAP1L4, NAPA, NAPEPLD, NAPSA, NARF, NARF-AS2, NARS2, NASP, NAV2, NAV3, NBAS, NBEAL1, NBEAL2, NBN, NBPF1, NBPF11, NBPF12, NBPF25P, NCEH1, NCF4, NCF4-AS1, NCK1, NCK1-DT
